Organism: Mus musculus
Source: miEAA, miRBase Seed family mature

microRNAs (1):
mmu-miR-1258-5p

microRNA set: GCUGAGC
